ZNF684 (zinc finger protein 684)
Homo sapiens, ChEA3 tissue library, liver

Content: genes co-expressed with the factor in samples of this tissue

Co-expressed genes (300):
SMIM14 TDO2 ARG1 CFHR2 TRPM8 SLC41A2 C8B KMO RIDA NIT2 SCP2 MTARC2 HSD17B6 PON1 ALDH8A1 SAR1B SPRYD4 ETFRF1 TMEM220 ADK SDHD TUBE1 ST3GAL6 CFHR4 CYB5A
MMAA CTSO SLC46A3 ACAT1 NADK2 NR1H4 TPMT CYP2J2 CDO1 CBR4 CYP2C9 C9 PON3 BCKDHB ACADM GAS2 FYB2 F9 NAT2 C6 CD302 TTPA ORM2 NUDT12 STARD5
CIDEB RUNDC3B MMUT ACADL CYP4V2 SEPSECS BHMT2 GLYATL1 HSD11B1 MBL2 AK3 AZGP1 DMRTA1 GLYAT ECHDC1 GYS2 SLC38A4 IGF1 GC SERPINA10 MPC1 CYP39A1 SUCLG2 SERPINC1 PDSS2
DNAJC25 SLC2A2 ISOC1 AGXT2 NHLRC3 DECR1 GBP7 AADAC PI4K2B AGMO BLNK CYP4F2 TAPT1 ENPEP AIG1 BCHE CLPX CYP4F3 SHMT1 ADH1B CFHR3 SLC25A13 SLC27A2 GBA3 ACSM2B
EVA1A FMO3 CYP2C8 PCCA SULT2A1 PBLD A1CF PARP9 ACOT12 CFH HNMT APOF PID1 HAO1 DBT NUGGC CLYBL GATM MICU3 KLKB1 ADHFE1 FMO4 DEPDC7 SLCO1B3 ALDH2
CYP8B1 PUS10 PANK1 CPN2 EPB41L4B SLC25A20 ADH6 C1S INHBC EHHADH ALDH6A1 UGP2 ACSM2A ABCA5 PRG4 SLC22A3 HIBCH DDO SLC22A1 COX11 BCO2 TEX30 PLSCR4 TLR3 DCUN1D4
SRD5A1 C4BPB TNFSF10 SHFL TMEM192 ALDH9A1 N4BP2L1 ADH1A RMDN2 SLC35A3 F11 SLCO1B1 FGG TMT1A NFIA SLC10A1 HSD17B4 PIPOX DMGDH HADH LEAP2 LPAL2 CHPT1 SLC31A1 C11orf71
PLPBP C8A GHR CPB2 MCEE CP MOCS2 HIBADH CTBS PAH CFHR1 ACAA2 SLC35D1 ZNF181 DPYS DHODH AADAT THNSL1 ETNPPL TCAIM CRLS1 HP AFM IPMK C3P1
ACSM5 MAT1A HSDL2 SLC25A15 ACSL1 HPX NT5DC1 F13B GCSH ENTPD5 ABCA6 ACBD5 LYRM1 APOL6 PAIP2B PUS3 DHTKD1 SLC17A2 BORCS7 MOGAT2 NDRG2 SLC9B2 IFT88 ABCC9 RDH16
GPD1 ADI1 KNG1 C1R ERO1B LARP1B PEX3 PHYH APCS XDH AR FBP1 NAPEPLD OTC MTARC1 SHLD2P1 MCCC2 SPPL2A SUOX GCH1 AGMAT GRAMD1C ACMSD GRB14 ANGPTL6
ABHD18 GIPC2 ABCA8 RBKS SLC28A1 NDFIP1 XYLB DAO NAAA ITIH4 GPHN ADH4 MSRA PCTP QDPR RANBP3L UPB1 PNPO BKGD ABCG5 CHN2 CCDC28A AMBP CRYL1 ZNF680
ARHGEF26 ECI2 BDH2 IQGAP2 TMEM254 MASP2 ANGPTL3 RNF13 PLG LARP4 DNASE1L3 PRRG4 LACTB2 SFXN1 GJB2 SERPING1 GTPBP10 RP11-545J16.1 PROX1 AKR1C4 MASP1 SMIM19 MTHFS HERC5 ECHS1
